Organism: Mus musculus
Source: miEAA, GO Annotations indirect mature

microRNAs (14):
- mmu-miR-136-5p
- mmu-miR-31-5p
- mmu-miR-741-3p
- mmu-miR-181a-5p
- mmu-miR-5126
- mmu-miR-466q
- mmu-miR-155-5p
- mmu-miR-882
- mmu-miR-150-5p
- mmu-miR-124-5p
- mmu-miR-714
- mmu-miR-541-5p
- mmu-miR-185-5p
- mmu-miR-3473a

microRNA set: positive regulation of hepatic stellate cell proliferation (GO:1904899)
